# abnormal parietal lobe morphology

Organism: Mus musculus (genes given as human orthologs)
Source: Harmonizome dataset MPO Gene-Phenotype Associations
Set type: phenotype
Association: gene-phenotype associations from phenotyping studies of knockout mice
Measurement: association by various assays depending on phenotype

any structural anomaly of the upper central part of the cerebral hemisphere (Mammalian Phenotype Ontology, MP_0000794)

Genes (26):
- RIMS1 (regulating synaptic membrane exocytosis 1)
- ASPM (assembly factor for spindle microtubules)
- NTRK2 (neurotrophic receptor tyrosine kinase 2)
- MAP1B (microtubule associated protein 1B)
- ARX (aristaless related homeobox)
- SLC6A4 (solute carrier family 6 member 4)
- CHRNA7 (cholinergic receptor nicotinic alpha 7 subunit)
- GAP43 (growth associated protein 43)
- BRAF (B-Raf proto-oncogene, serine/threonine kinase)
- DYRK1A (dual specificity tyrosine phosphorylation regulated kinase 1A)
- EPHA4 (EPH receptor A4)
- ADCY1 (adenylate cyclase 1)
- BHLHE22 (basic helix-loop-helix family member e22)
- BDNF (brain derived neurotrophic factor)
- CHD7 (chromodomain helicase DNA binding protein 7)
- ESR2 (estrogen receptor 2)
- FYN (FYN proto-oncogene, Src family tyrosine kinase)
- ARHGAP33 (Rho GTPase activating protein 33)
- GRIN2B (glutamate ionotropic receptor NMDA type subunit 2B)
- MAPT (microtubule associated protein tau)
- MAPK8IP3 (mitogen-activated protein kinase 8 interacting protein 3)
- NR2F1 (nuclear receptor subfamily 2 group F member 1)
- PLXNA4 (plexin A4)
- TUBA1A (tubulin alpha 1a)
- ATP7B (ATPase copper transporting beta)
- LEF1 (lymphoid enhancer binding factor 1)

Link: http://www.informatics.jax.org/searches/Phat.cgi?id=MP:0000794
